microRNA set: AP-1 adaptor complex (GO:0030121)
Species: Homo sapiens
Database: miEAA, GO Annotations indirect mature

microRNAs (249):
hsa-let-7a-5p, hsa-let-7b-5p, hsa-let-7c-5p, hsa-let-7d-5p, hsa-let-7e-5p, hsa-let-7f-5p, hsa-let-7g-5p, hsa-let-7i-5p, hsa-miR-1-3p, hsa-miR-101-3p, hsa-miR-103a-3p, hsa-miR-106b-5p, hsa-miR-107, hsa-miR-1180-3p, hsa-miR-1182, hsa-miR-1184, hsa-miR-1200, hsa-miR-122-5p, hsa-miR-124-3p, hsa-miR-1282, hsa-miR-129-5p, hsa-miR-1295b-5p, hsa-miR-1304-3p, hsa-miR-1307-3p, hsa-miR-133a-3p,
hsa-miR-1343-5p, hsa-miR-143-5p, hsa-miR-144-3p, hsa-miR-145-5p, hsa-miR-148a-5p, hsa-miR-155-5p, hsa-miR-15a-5p, hsa-miR-15b-5p, hsa-miR-16-5p, hsa-miR-17-5p, hsa-miR-181a-5p, hsa-miR-1827, hsa-miR-183-3p, hsa-miR-183-5p, hsa-miR-186-5p, hsa-miR-18a-3p, hsa-miR-1912-3p, hsa-miR-192-5p, hsa-miR-193a-3p, hsa-miR-193b-3p, hsa-miR-194-3p, hsa-miR-195-5p, hsa-miR-1976, hsa-miR-19a-3p, hsa-miR-19b-3p,
hsa-miR-204-5p, hsa-miR-20a-5p, hsa-miR-20b-5p, hsa-miR-21-5p, hsa-miR-211-5p, hsa-miR-215-5p, hsa-miR-22-5p, hsa-miR-222-3p, hsa-miR-2278, hsa-miR-24-3p, hsa-miR-2681-3p, hsa-miR-2681-5p, hsa-miR-2682-3p, hsa-miR-26a-5p, hsa-miR-26b-5p, hsa-miR-27a-3p, hsa-miR-27b-3p, hsa-miR-29b-1-5p, hsa-miR-3133, hsa-miR-3135b, hsa-miR-3150a-3p, hsa-miR-3153, hsa-miR-3160-3p, hsa-miR-3175, hsa-miR-3182,
hsa-miR-3183, hsa-miR-3191-5p, hsa-miR-3192-5p, hsa-miR-3194-5p, hsa-miR-326, hsa-miR-329-3p, hsa-miR-330-5p, hsa-miR-335-5p, hsa-miR-34b-3p, hsa-miR-3614-5p, hsa-miR-362-3p, hsa-miR-3652, hsa-miR-3672, hsa-miR-3675-5p, hsa-miR-3689d, hsa-miR-374b-5p, hsa-miR-377-5p, hsa-miR-379-3p, hsa-miR-383-5p, hsa-miR-3927-5p, hsa-miR-3929, hsa-miR-3938, hsa-miR-3941, hsa-miR-3945, hsa-miR-411-3p,
hsa-miR-421, hsa-miR-424-5p, hsa-miR-4257, hsa-miR-4276, hsa-miR-4278, hsa-miR-4279, hsa-miR-4283, hsa-miR-4284, hsa-miR-4300, hsa-miR-4310, hsa-miR-4314, hsa-miR-4324, hsa-miR-4423-5p, hsa-miR-4430, hsa-miR-4452, hsa-miR-4458, hsa-miR-4478, hsa-miR-4485-5p, hsa-miR-4487, hsa-miR-4500, hsa-miR-4504, hsa-miR-4524a-3p, hsa-miR-4524b-3p, hsa-miR-455-3p, hsa-miR-4635,
hsa-miR-4638-5p, hsa-miR-4649-3p, hsa-miR-466, hsa-miR-4668-5p, hsa-miR-4672, hsa-miR-4705, hsa-miR-4709-3p, hsa-miR-4709-5p, hsa-miR-4716-3p, hsa-miR-4722-3p, hsa-miR-4722-5p, hsa-miR-4723-3p, hsa-miR-4740-3p, hsa-miR-4744, hsa-miR-4755-5p, hsa-miR-4768-3p, hsa-miR-4772-3p, hsa-miR-4781-3p, hsa-miR-4783-3p, hsa-miR-4796-3p, hsa-miR-484, hsa-miR-485-5p, hsa-miR-486-3p, hsa-miR-491-5p, hsa-miR-497-5p,
hsa-miR-498-5p, hsa-miR-5006-3p, hsa-miR-504-3p, hsa-miR-513a-5p, hsa-miR-518c-5p, hsa-miR-519d-3p, hsa-miR-526b-5p, hsa-miR-542-3p, hsa-miR-544b, hsa-miR-545-5p, hsa-miR-558, hsa-miR-5580-3p, hsa-miR-5584-3p, hsa-miR-5591-5p, hsa-miR-5681a, hsa-miR-5693, hsa-miR-5694, hsa-miR-5698, hsa-miR-5707, hsa-miR-576-3p, hsa-miR-582-5p, hsa-miR-603, hsa-miR-6084, hsa-miR-6085, hsa-miR-6086,
hsa-miR-6124, hsa-miR-6134, hsa-miR-619-5p, hsa-miR-622, hsa-miR-623, hsa-miR-6499-3p, hsa-miR-6500-3p, hsa-miR-6501-5p, hsa-miR-6506-5p, hsa-miR-6516-5p, hsa-miR-652-3p, hsa-miR-660-3p, hsa-miR-665, hsa-miR-6726-5p, hsa-miR-6727-3p, hsa-miR-6732-5p, hsa-miR-6733-5p, hsa-miR-6739-5p, hsa-miR-6741-3p, hsa-miR-6746-5p, hsa-miR-6747-3p, hsa-miR-6752-5p, hsa-miR-6763-5p, hsa-miR-6764-3p, hsa-miR-6769b-3p,
hsa-miR-6771-5p, hsa-miR-6781-3p, hsa-miR-6783-5p, hsa-miR-6786-5p, hsa-miR-6791-3p, hsa-miR-6794-5p, hsa-miR-6805-5p, hsa-miR-6808-5p, hsa-miR-6813-5p, hsa-miR-6817-3p, hsa-miR-6819-3p, hsa-miR-6824-3p, hsa-miR-6825-5p, hsa-miR-6827-5p, hsa-miR-6829-3p, hsa-miR-6832-3p, hsa-miR-6838-5p, hsa-miR-6840-3p, hsa-miR-6842-5p, hsa-miR-6849-3p, hsa-miR-6851-5p, hsa-miR-6858-3p, hsa-miR-6864-3p, hsa-miR-6869-5p, hsa-miR-6875-3p,
hsa-miR-6877-3p, hsa-miR-6880-5p, hsa-miR-6884-5p, hsa-miR-6890-3p, hsa-miR-6893-5p, hsa-miR-7-5p, hsa-miR-7110-5p, hsa-miR-7151-5p, hsa-miR-7157-5p, hsa-miR-7160-5p, hsa-miR-744-3p, hsa-miR-769-3p, hsa-miR-7847-3p, hsa-miR-8055, hsa-miR-8485, hsa-miR-877-3p, hsa-miR-920, hsa-miR-92a-2-5p, hsa-miR-92b-3p, hsa-miR-93-5p, hsa-miR-939-5p, hsa-miR-940, hsa-miR-96-3p, hsa-miR-98-5p
